LRRC8B (Homo sapiens): relations recorded in MSigDB transcription factor motif sets

LRRC8B has its expression controlled by HSF1; HSF2.